Organism: Saccharomyces cerevisiae S288C
Source: Gene Ontology annotations
Aspect: cellular component
Evidence codes: IBA biological aspect of ancestor; IDA direct assay; IEA electronic annotation; IPI physical interaction; NAS non-traceable author statement

Genes annotated directly (6):
- RQC2 (Rqc2p): part of, IDA PMID:23178123; NAS PMID:23178123; IPI with CDC48 PMID:23479637; IPI with RQC1 PMID:23479637; 5 more
- CDC48 (AAA family ATPase CDC48): part of, IDA PMID:23178123; NAS PMID:23178123; IPI with RQC1 PMID:23479637; IPI with RKR1 PMID:23479637; 1 more
- UFD1 (polyubiquitin-binding protein UFD1): part of, IDA PMID:23178123; NAS PMID:23178123
- RKR1 (ubiquitin-protein ligase RKR1): part of, IDA PMID:23178123; NAS PMID:23178123; IPI with CDC48 PMID:23479637; IPI with RQC1 PMID:23479637; 4 more
- RQC1 (Rqc1p): part of, IDA PMID:23178123; NAS PMID:23178123; IPI with CDC48 PMID:23479637; IPI with RKR1 PMID:23479637; 2 more
- NPL4 (nuclear protein localization protein 4): part of, IDA PMID:23178123; NAS PMID:23178123

GO term: RQC complex
A multiprotein complex that forms a stable complex with large ribosomal subunits (60S in eukaryotes and 50S in prokaryotes) containing stalled polypeptides and triggers their degradation (ribosomal quality control). In budding yeast, this complex includes Cdc48p, Rkr1p, Tae2p, Rqc1p, Npl4p and Ufd1p proteins.
Identifier: GO:1990112
Synonyms: ribosome quality control complex; ribosome-bound quality control complex
Parent terms: is a protein-containing complex
